# mevalonic aciduria

Organism: Rattus norvegicus
Source: Alliance of Genome Resources disease annotations
Evidence codes: IEA electronic annotation

A peroxisomal disease that is characterized by cortical atrophy, microcephaly, dysmorphic facies, muscular hypotonia and intellectual disability and has material basis in mutation in the MVK gene that results in deficiency of mevalonate kinase and impaired cholesterol. biosynthesis.

Associated genes (3):
- Crp (C-reactive protein): marker via orthology, IEA based on CRP (Hsa)
- Mvk (mevalonate kinase): implicated via orthology, IEA based on ERG12 (Sce), MVK (Hsa)
- Tnf (tumor necrosis factor): marker via orthology, IEA based on TNF (Hsa)

Identifier: DOID:0050452
Synonyms: DEFICIENCY OF MEVALONATE KINASE; HIDS; MEVA; mevalonate kinase deficiencies; mevalonate kinase deficiency; mevalonicaciduria
Parent terms: is a Hypergammaglobulinemia; is a Metabolic Brain Diseases, Inborn; is a Hereditary Autoinflammatory Diseases; is a peroxisomal disease
